GO term: alpha-(1->6)-fucosyltransferase activity
Species: Caenorhabditis elegans
Database: Gene Ontology annotations
Description: Catalysis of the transfer of an L-fucosyl group from GDP-beta-L-fucose to an acceptor molecule to form an alpha-(1->6) linkage.
Identifier: GO:0046921
Synonyms: alpha(1,6)-fucosyltransferase activity; alpha-(1,6)-fucosyltransferase activity; alpha-1,6-fucosyltransferase activity
Parent terms: is a fucosyltransferase activity
Child terms with annotated genes: glycoprotein 6-alpha-L-fucosyltransferase activity (1); galactoside 6-L-fucosyltransferase activity (1)
Aspect: molecular function
Evidence codes: IBA biological aspect of ancestor; IDA direct assay

Genes annotated directly (1):
- fut-8 (Alpha-(1,6)-fucosyltransferase): enables, IDA PMID:15604090; IBA
